# CXCR4 Signaling Pathway

Organism: Mus musculus
Source: SMPDB, Enrichment Map gene sets
Note: members projected from human orthologs

Genes (20):
- Gnaq (guanine nucleotide binding protein, alpha q polypeptide)
- Map2k1 (mitogen-activated protein kinase kinase 1)
- Cxcl12 (C-X-C motif chemokine ligand 12)
- Gnai1 (G protein subunit alpha i1)
- Cxcr4 (C-X-C motif chemokine receptor 4)
- Raf1 (Raf1 proto-oncogene, serine/threonine kinase)
- Pik3c2g (phosphatidylinositol-4-phosphate 3-kinase catalytic subunit type 2 gamma)
- Ptk2b (PTK2 protein tyrosine kinase 2 beta)
- Nfkbia (nuclear factor of kappa light polypeptide gene enhancer in B cells inhibitor, alpha)
- Plcg1 (phospholipase C, gamma 1)
- Hras (Hras proto-oncogene, GTPase)
- Mapk3 (mitogen-activated protein kinase 3)
- Gnb1 (guanine nucleotide binding protein (G protein), beta 1)
- Bcar1 (breast cancer anti-estrogen resistance 1)
- Pxn (paxillin)
- Nfkb1 (nuclear factor of kappa light polypeptide gene enhancer in B cells 1, p105)
- Mapk1 (mitogen-activated protein kinase 1)
- Crk (Crk proto-oncogene, adaptor protein)
- Ptk2 (PTK2 protein tyrosine kinase 2)
- Gngt1 (guanine nucleotide binding protein (G protein), gamma transducing activity polypeptide 1)

Identifier: SMP0064625
